microRNA set: bombesin receptor activity (GO:0004946)
Species: Mus musculus
Database: miEAA, GO Annotations indirect mature

microRNAs (2):
- mmu-miR-692
- mmu-miR-335-3p
